hsa-miR-127-3p
Homo sapiens, DIANA-TarBase v9

Targets supported by HITS-CLIP (457):
EIF3C, VASH1, DUSP6, STK4, CLASP2, SF3B3, ATP1A2, CRYAB, LRRC59, PATZ1, SYNE1, RASGRF1, ZC3H4, RIMS2, TRHDE, ZBED6, FKBP4, SLC8A3, SRSF7, ASH1L, MACO1, SH3RF1, NUFIP2, NCAPD2, ABHD4,
TET2, NRXN1, TRIM28, ZNF24, PLXNA2, AHCYL1, LRRC40, MAT2A, TXNIP, CHD2, SSRP1, TPR, SUPT6H, ATP2B4, KIF5C, WDR47, RNF213, DNM1, PLRG1, AXIN2, PHLDB2, UBE3B, LRIG1, NOP2, RBM23,
ABCB7, PCDH9, SNAPIN, SCN8A, MTSS2, ATG2B, XRCC6, SMARCC2, PKN2, CHST14, PPFIBP1, ARHGAP35, FARSA, SHROOM2, FXYD7, LAMA3, USP53, ZCCHC3, PHACTR3, RBKS, HIVEP3, ABCD2, ARHGAP19-SLIT1, COL12A1, SF3A3,
PDK3, SBF2, SLITRK1, SLIT1, PCLO, RAPH1, SYNJ2BP-COX16, CNNM4, RAB11FIP2, ENSG00000288894, CNPPD1, LRIG2, TAOK3, TTC9C, SMAD3, CABP1, HNRNPA0, LUC7L3, SERBP1, PLPPR4, MRPS30, PEX5L, FAT3, NF2, CAMK2B,
DSTYK, SVBP, TMTC3, ACACA, STAT6, TTC17, NR3C1, PIP4K2A, OGFRL1, CCDC174, HNRNPK, DCAF13, TFIP11, IARS1, ARPC3, YME1L1, BIRC6, MLXIP, EIF5AL1, PRMT5, SEC23B, CUX2, CD44, ATP2B2, NDFIP1,
DLG2, PPT2, ST13, P3R3URF-PIK3R3, CAD, NFYA, B3GNT2, LRP6, JAK2, ARHGEF12, KMT2A, ENSG00000288674, LEMD3, ATP5F1A, JHY, CSDC2, HUWE1, SEC24C, ISCA2, SF3A1, UBE3C, GPSM2, TRIP12, SPTAN1, SLC6A15,
ZDHHC17, SLC7A14, SLC35F1, FAM222B, RFX3, COPS6, RPL8, NF1, HMCN1, RUSF1, SERPINE2, HDLBP, DDX49, PNISR, RMI1, TIMELESS, SERP2, ZFP36, CLGN, ROCK1, SNW1, MBNL2, SECISBP2L, NBEA, ILF3,
ADAMTS4, SLC6A17, ARPC5L, DGKI, WNT2B, RPAP3, SNRNP200, PDAP1, GEMIN6, CHD9, PFDN6, PIK3R3, BBS2, MUL1, RAPGEF2, PHLPP2, VMA12, THBS1, PRKAB1, FN1, CPEB4, ARFGEF2, ACAA2, OGA, KDELR1,
ITGA6, TANK, SUB1, NUMA1, SLTM, SNX13, INSM1, CTIF, MYCBP2, PIGX, NHSL2, MLLT6, FBXO28, CNKSR2, GTF3C2, PIAS1, BLTP1, ELAC2, CTSB, TALDO1, ACVR2B, CYYR1, TMCC3, BCL6, MED25,
BCAS3, TRIO, NECTIN3, PPM1L, SMG9, ATAD1, EIF2B3, NCOR1, LMO7, NAV2, FOSL2, RAPGEF1, SLC71A2, CTSD, SERP1, TESPA1, KDM2B, PPP4R3B, GCDH, KLHL4, KPNA6, DGAT2, HSPG2, ARMCX5, IQCB1,
TRIM23, UBR4, ADD1, RCN2, ACADVL, HSPA13, RBFOX1, PIKFYVE, COL4A3, BMP2K, HSP90AA1, ENSG00000284946, ABHD2, UGP2, TLNRD1, VEGFA, TMF1, HK1, SH3BP4, STOML1, IRS4, DROSHA, AMER2, AAAS, CDK1,
ENAH, KMT2D, CYFIP1, RIOX1, APOOL, UBAP2L, KLF9, PCBP2, PTPRT, MRPL20, XPNPEP1, DCLK2, GFPT2, ACO2, ARHGEF40, RABGAP1L, YPEL5, FZD6, DCLK1, IL6ST, ENSG00000288725, GALNT16, AMER1, TBC1D25, VCP,
NEDD4L, KDM4A, GSK3B, SCRIB, DNMT1, ABR, GFAP, VCPIP1, SEPTIN11, VPS13A, GRHPR, DNAJB1, AFF4, PFKFB4, DERL2, HEXIM1, OGFOD3, PEG10, DPYSL2, PYGB, HNRNPUL2-BSCL2, GID8, TUBB, SLC4A8, PTPRD,
DIP2A, CKMT2, FAF1, SERTAD4, FLNB, IDI1, LIMCH1, USP15, TYW1, MYH14, SRPK2, PDZD8, HNRNPUL2, PPP2R5E, DIP2C, SQSTM1, ARL4C, IL1RAPL1, AGPAT1, UBAP2, ACADSB, MARCHF6, ENSG00000198211, FBXL4, TTN,
PALLD, UCHL5, CTNND2, TANC2, TMEM97, MAP1B, ZHX1, ZNF436, H3C3, VWA2, MYC, ALDH1B1, KLF6, CNTNAP1, HERC1, XPC, GFRA1, DOCK9, SNX19, GBE1, ADAMTS9, PYGO1, CELSR2, PDPR, PSMD2,
CNOT6L, EPCAM, EIF2AK1, DCHS1, ETF1, NEO1, EIF4A2, KIF3B, ENSG00000285238, CLASP1, ATP5MC3, PPT2-EGFL8, IFT25, KITLG, PGBD4, GLYR1, CHKA, DYNC1H1, HIPK1, NKRF, EIF3B, STAM, GARRE1, TMCC2, KLF11,
NFASC, EXOC8, KIF5A, CYFIP2, DCUN1D3, GOT1, ANK2, PNN, TMEM150C, PTPN9, STOML2, MACF1, CCDC50, ZBTB43, SPOCK2, NEFM, DOCK3, SPON1, PFKP, TLE4, SYNJ2, KDR, ATP9A, DDX6, GCN1,
KIF21A, PDSS1, RPL37A, DCAF7, SDCBP, PIGO, AGAP3, SCCPDH, LUZP1, SLC1A4, ABCD4, BCAN, GTF3C1, SNX2, CRACD, LSM14A, COQ8A, TNPO1, SMG1, ZNF292, VPS35, CDC42BPB, SAFB2, AUP1, ZNFX1,
KIF1B, XRN2, MTIF2, PSMG2, COX16, LRP1, SATB1

Targets supported by Luciferase Reporter Assay (5):
RGMA, SERPINB9, SFRP1, SKI, ZWINT
